ODF2 (Homo sapiens): relations recorded in curated interaction databases

ODF2 interacts with ABLIM1 (IntAct/BioGRID) [PMID 26638075]; ACIN1 (IntAct) [PMID 35709258]; ALDH1L2 (IntAct) [PMID 35709258]; ALMS1 (IntAct/BioGRID) [PMID 26638075]; ANKRD28 (IntAct/BioGRID) [PMID 26638075]; ANXA1 (IntAct) [PMID 35709258]; AP2B1 (IntAct/BioGRID) [PMID 26638075]; APP (BioGRID) [PMID 21832049]; AQR (IntAct) [PMID 35709258]; ARHGAP21 (IntAct/BioGRID) [PMID 26638075]; ATXN2L (IntAct) [PMID 35709258]; AURKA (BioGRID) [PMID 32989298]; BACH2 (IntAct) [PMID 35709258]; BCAS2 (IntAct) [PMID 35709258]; BCLAF1 (IntAct) [PMID 35709258]; BRCA1 (BioGRID) [PMID 22833046]; BRCC3 (IntAct) [PMID 35709258]; CAMSAP1 (IntAct/BioGRID) [PMID 26638075]; CCDC102A (IntAct/BioGRID) [PMID 26638075]; CCDC120 (IntAct) [PMID 28422092]; CCDC138 (IntAct/BioGRID) [PMID 26638075]; CCDC14 (BioGRID) [PMID 34079125]; CCDC18 (IntAct/BioGRID) [PMID 26638075]; CCDC66 (IntAct/BioGRID) [PMID 26638075]; CCDC68 (IntAct) [PMID 28422092].
ODF2 interacts with CCDC77 (IntAct/BioGRID) [PMID 26638075]; CCDC85C (IntAct/BioGRID) [PMID 26638075]; CCDC9 (IntAct) [PMID 35709258]; CCP110 (IntAct/BioGRID) [PMID 26638075]; CDC123 (IntAct/BioGRID) [PMID 26638075]; CDC14A (IntAct/BioGRID) [PMID 27880917]; CDC40 (IntAct) [PMID 35709258]; CDC5L (IntAct) [PMID 35709258]; CDK5RAP2 (IntAct) [PMID 35709258]; CEACAM16 (BioGRID) [PMID 33961781]; CEP120 (IntAct/BioGRID) [PMID 26638075]; CEP128 (IntAct/BioGRID) [PMID 26638075]; CEP131 (IntAct/BioGRID) [PMID 26638075]; CEP135 (IntAct/BioGRID) [PMID 26638075, 34079125]; CEP170 (IntAct/BioGRID) [PMID 26638075, 28422092]; CEP192 (IntAct/BioGRID) [PMID 26638075]; CEP43 (IntAct/BioGRID) [PMID 26638075]; CEP44 (IntAct/BioGRID) [PMID 26638075]; CEP55 (IntAct/BioGRID) [PMID 26638075]; CEP63 (IntAct) [PMID 35709258]; CEP72 (IntAct/BioGRID) [PMID 26638075]; CEP85 (IntAct/BioGRID) [PMID 26638075]; CEP97 (IntAct/BioGRID) [PMID 26638075]; CHAT (IntAct) [PMID 32814053]; CHERP (IntAct) [PMID 35709258].
ODF2 interacts with CHTOP (IntAct) [PMID 35709258]; CLINT1 (IntAct/BioGRID) [PMID 26638075]; CLK2 (IntAct) [PMID 35709258]; CNTRL (IntAct/BioGRID) [PMID 26638075]; CPSF6 (IntAct) [PMID 35709258]; CRK (IntAct/BioGRID) [PMID 26638075]; CRKL (IntAct/BioGRID) [PMID 26638075]; CRNKL1 (IntAct) [PMID 35709258]; CSPP1 (IntAct/BioGRID) [PMID 26638075]; CSTA (IntAct) [PMID 35709258]; CYLD (IntAct/BioGRID) [PMID 26638075]; DCD (IntAct) [PMID 35709258]; DDX1 (IntAct) [PMID 35709258]; DDX17 (IntAct) [PMID 35709258]; DDX3X (IntAct/BioGRID) [PMID 26638075]; DDX3Y (IntAct/BioGRID) [PMID 26638075]; DDX41 (IntAct) [PMID 35709258]; DHX30 (IntAct) [PMID 35709258]; DHX35 (IntAct/BioGRID) [PMID 26638075]; DHX8 (IntAct) [PMID 35709258]; DHX9 (IntAct) [PMID 35709258]; DLG5 (IntAct/BioGRID) [PMID 26638075]; DOCK4 (IntAct) [PMID 35709258]; DSG1 (IntAct) [PMID 35709258]; DSP (IntAct) [PMID 35709258].
ODF2 interacts with DVL2 (IntAct/BioGRID) [PMID 26638075]; DVL3 (IntAct/BioGRID) [PMID 26638075]; EIF3A (IntAct) [PMID 35709258]; EIF3B (IntAct) [PMID 35709258]; EIF3D (IntAct) [PMID 35709258]; EIF3E (IntAct) [PMID 35709258]; EIF3F (IntAct) [PMID 35709258]; EIF3G (IntAct) [PMID 35709258]; EIF3H (IntAct) [PMID 35709258]; EIF3I (IntAct) [PMID 35709258]; EIF3K (IntAct) [PMID 35709258]; EIF3L (IntAct) [PMID 35709258]; EIF3M (IntAct) [PMID 35709258]; EIF4ENIF1 (IntAct/BioGRID) [PMID 26638075]; ELAPOR2 (IntAct) [PMID 35709258]; ELAVL1 (BioGRID) [PMID 19322201]; ELAVL2 (IntAct) [PMID 35709258]; ENTR1 (IntAct/BioGRID) [PMID 26638075]; ERC1 (IntAct) [PMID 35709258]; ESR1 (IntAct/BioGRID) [PMID 31527615]; EXOC4 (IntAct/BioGRID) [PMID 26638075]; FAM83H (IntAct/BioGRID) [PMID 26638075]; FBXO25 (BioGRID) [PMID 23940030]; FGFR3 (IntAct) [PMID 32814053]; FIP1L1 (IntAct) [PMID 35709258].
ODF2 interacts with FMR1 (IntAct) [PMID 35709258]; FOXA1 (BioGRID) [PMID 27926873]; FOXO1 (BioGRID) [PMID 36964488]; FXR1 (IntAct) [PMID 35709258]; FXR2 (IntAct) [PMID 35709258]; FYTTD1 (IntAct) [PMID 35709258]; GEN1 (IntAct/BioGRID) [PMID 26638075]; GIGYF1 (IntAct/BioGRID) [PMID 26638075]; GPATCH1 (IntAct/BioGRID) [PMID 26638075]; GRIN2C (IntAct) [PMID 32814053]; HAUS1 (IntAct/BioGRID) [PMID 26638075]; HAUS3 (IntAct/BioGRID) [PMID 26638075]; HAUS4 (IntAct/BioGRID) [PMID 26638075]; HAUS5 (IntAct/BioGRID) [PMID 26638075]; HAUS6 (IntAct/BioGRID) [PMID 26638075]; HAUS7 (IntAct/BioGRID) [PMID 26638075]; HAUS8 (IntAct/BioGRID) [PMID 26638075]; HNRNPH2 (IntAct) [PMID 35709258]; HNRNPR (IntAct) [PMID 35709258]; HNRNPU (IntAct) [PMID 35709258]; HNRNPUL1 (IntAct) [PMID 35709258]; HSBP1 (IntAct/BioGRID) [PMID 26638075]; HSPA9 (IntAct) [PMID 35709258]; HSPB1 (IntAct) [PMID 32814053]; IBTK (IntAct/BioGRID) [PMID 26638075].
ODF2 interacts with IFT74 (IntAct/BioGRID) [PMID 26638075]; IFT81 (IntAct/BioGRID) [PMID 26638075]; IGF2BP1 (IntAct) [PMID 35709258]; IGF2BP2 (IntAct) [PMID 35709258]; IGF2BP3 (IntAct) [PMID 35709258]; IKZF5 (IntAct/BioGRID) [PMID 28514442, 33961781]; ILF3 (IntAct) [PMID 35709258]; INA (IntAct/BioGRID) [PMID 26638075]; ING5 (IntAct/BioGRID) [PMID 32296183]; INO80B (IntAct/BioGRID) [PMID 26638075]; JUP (IntAct) [PMID 35709258]; KATNA1 (IntAct/BioGRID) [PMID 26638075]; KEAP1 (IntAct) [PMID 35709258]; KIAA0753 (IntAct/BioGRID) [PMID 26638075]; KIAA1671 (IntAct/BioGRID) [PMID 26638075]; KIF14 (IntAct/BioGRID) [PMID 26638075]; KIF1B (IntAct) [PMID 32814053]; KIF7 (IntAct/BioGRID) [PMID 26638075]; LARP1 (IntAct) [PMID 35709258]; LIMCH1 (IntAct/BioGRID) [PMID 26638075]; LIMD1 (IntAct/BioGRID) [PMID 26638075]; LMO7 (IntAct/BioGRID) [PMID 26638075]; LRRC49 (IntAct/BioGRID) [PMID 26638075]; LRRK1 (IntAct/BioGRID) [PMID 24947832, 29513927]; LTBR (IntAct/BioGRID) [PMID 26186194, 28514442, 33961781].
ODF2 interacts with LUZP1 (IntAct/BioGRID) [PMID 26638075]; LZTS2 (IntAct/BioGRID) [PMID 26638075]; LZTS3 (IntAct) [PMID 35709258]; MAP3K1 (BioGRID) [PMID 25260751]; MAP7D3 (IntAct/BioGRID) [PMID 26638075]; MARK4 (BioGRID) [PMID 23400999]; MED4 (IntAct/BioGRID) [PMID 25281560, 26638075]; MEOX2 (BioGRID) [PMID 32296183]; MFAP1 (IntAct) [PMID 35709258]; MKRN2 (BioGRID) [PMID 32460013]; MPHOSPH9 (IntAct/BioGRID) [PMID 26638075]; MRE11 (IntAct/BioGRID) [PMID 26638075]; MRTFB (IntAct) [PMID 35709258]; MTCL1 (IntAct) [PMID 35709258]; NCBP1 (IntAct) [PMID 35709258]; NCBP2 (IntAct) [PMID 35709258]; NCBP3 (IntAct) [PMID 35709258]; NCKAP5L (IntAct/BioGRID) [PMID 26638075]; NDC80 (BioGRID) [PMID 34079125]; NEDD1 (IntAct/BioGRID) [PMID 26638075]; NEK2 (IntAct/BioGRID) [PMID 26638075]; NEURL4 (IntAct/BioGRID) [PMID 26638075]; NIN (IntAct/BioGRID) [PMID 28422092, 28718761]; NINL (BioGRID) [PMID 28718761]; NKTR (IntAct) [PMID 35709258].
ODF2 interacts with NME7 (IntAct/BioGRID) [PMID 26638075]; NRIP1 (IntAct) [PMID 35914814]; NRP1 (IntAct/BioGRID) [PMID 28514442, 33961781]; NUFIP2 (IntAct) [PMID 35709258]; ODAD1 (BioGRID) [PMID 33961781]; ODF1 (HPRD) [PMID 9045620]; ODF2L (IntAct/BioGRID) [PMID 26638075, 33961781]; OFD1 (IntAct/BioGRID) [PMID 26638075]; PABPC4 (IntAct) [PMID 35709258]; PALLD (IntAct/BioGRID) [PMID 26638075]; PCM1 (IntAct/BioGRID) [PMID 26638075, 34079125]; PGAM5 (IntAct) [PMID 35709258]; PHF5A (IntAct) [PMID 35709258]; PIBF1 (IntAct/BioGRID) [PMID 26638075, 33961781]; PIP (IntAct) [PMID 35709258]; PKP1 (IntAct) [PMID 35709258]; PLEKHG1 (IntAct/BioGRID) [PMID 26638075]; PLK1 (IntAct/BioGRID) [PMID 26638075, 33961781]; PLOD1 (IntAct/BioGRID) [PMID 28514442, 33961781]; PLRG1 (IntAct) [PMID 35709258]; PMEL (IntAct) [PMID 35709258]; PNN (IntAct) [PMID 35709258]; POC5 (IntAct) [PMID 35709258]; POLDIP3 (IntAct) [PMID 35709258]; PPIE (IntAct) [PMID 35709258].
ODF2 interacts with PPIG (IntAct) [PMID 35709258]; PPIL1 (IntAct) [PMID 35709258]; PPIL3 (IntAct) [PMID 35709258]; PPP1CB (IntAct) [PMID 35709258]; PRDX2 (IntAct) [PMID 35709258]; PRKRA (IntAct) [PMID 35709258]; PRP4K (IntAct) [PMID 35709258]; PRPF38B (IntAct) [PMID 35709258]; PRPF6 (IntAct) [PMID 35709258]; RAB3IL1 (BioGRID) [PMID 26186194, 33961781]; RAB8A (BioGRID) [PMID 17646400]; RALY (IntAct) [PMID 35709258]; RBM17 (IntAct) [PMID 35709258]; RBM22 (IntAct) [PMID 35709258]; RBM8A (IntAct) [PMID 35709258]; RET (BioGRID) [PMID 26638075, 34079125]; RNF11 (IntAct) [PMID 32814053]; RNPS1 (IntAct) [PMID 35709258]; RPL13 (IntAct) [PMID 35709258]; RPL24 (IntAct) [PMID 35709258]; RPL30 (IntAct) [PMID 35709258]; RPL38 (IntAct) [PMID 35709258]; RPL4 (IntAct) [PMID 35709258]; RPS14 (IntAct) [PMID 35709258]; S100A8 (IntAct) [PMID 35709258].
ODF2 interacts with S100A9 (IntAct) [PMID 35709258]; SAFB (IntAct) [PMID 35709258]; SAP18 (IntAct) [PMID 35709258]; SF3A1 (IntAct) [PMID 35709258]; SF3A2 (IntAct) [PMID 35709258]; SF3A3 (IntAct) [PMID 35709258]; SF3B4 (IntAct) [PMID 35709258]; SF3B5 (IntAct) [PMID 35709258]; SIPA1L1 (IntAct/BioGRID) [PMID 26638075]; SIPA1L2 (IntAct/BioGRID) [PMID 26638075, 35709258]; SIPA1L3 (IntAct/BioGRID) [PMID 26638075]; SIRT2 (IntAct/BioGRID) [PMID 26638075]; SLX4 (BioGRID) [PMID 37071664]; SMG7 (IntAct/BioGRID) [PMID 26638075]; SMU1 (IntAct) [PMID 35709258]; SMURF1 (BioGRID) [PMID 20804422]; SNRNP40 (IntAct) [PMID 35709258]; SNRNP70 (IntAct) [PMID 35709258]; SNRPA1 (IntAct) [PMID 35709258]; SNRPB2 (IntAct) [PMID 35709258]; SNRPF (IntAct) [PMID 35709258]; SNW1 (IntAct/BioGRID) [PMID 32296183, 35709258]; SON (IntAct) [PMID 35709258]; SP1 (BioGRID) [PMID 22266860]; SPATA18 (IntAct/BioGRID) [PMID 26638075].
ODF2 interacts with SPATA2 (IntAct/BioGRID) [PMID 26638075]; SPATA24 (IntAct/BioGRID) [PMID 26638075]; SPRED1 (IntAct) [PMID 32814053]; SQSTM1 (IntAct) [PMID 35709258]; SRPK1 (IntAct) [PMID 35709258]; SRRM1 (IntAct) [PMID 35709258]; SRRM2 (IntAct) [PMID 35709258]; SRSF1 (IntAct) [PMID 35709258]; SRSF10 (IntAct) [PMID 35709258]; SRSF2 (IntAct) [PMID 35709258]; SRSF3 (IntAct) [PMID 35709258]; SRSF5 (IntAct) [PMID 35709258]; SRSF6 (IntAct) [PMID 35709258]; SRSF9 (IntAct) [PMID 35709258]; SSX2IP (IntAct/BioGRID) [PMID 26638075]; SUN2 (IntAct) [PMID 35709258]; SVIL (BioGRID) [PMID 20309963]; SYF2 (IntAct) [PMID 35709258]; SYNCRIP (IntAct) [PMID 35709258]; TAF1 (BIND) [PMID 12808131]; TAOK1 (IntAct) [PMID 35709258]; TBC1D31 (IntAct/BioGRID) [PMID 26638075]; TBK1 (IntAct/BioGRID) [PMID 26638075]; TCHP (IntAct/BioGRID) [PMID 26638075]; TGM3 (IntAct) [PMID 35709258].
ODF2 interacts with THOC1 (IntAct) [PMID 35709258]; THOC2 (IntAct) [PMID 35709258]; THOC3 (IntAct) [PMID 35709258]; THOC5 (IntAct) [PMID 35709258]; THOC6 (IntAct) [PMID 35709258]; THOC7 (IntAct) [PMID 35709258]; THRAP3 (IntAct) [PMID 35709258]; TJP1 (IntAct/BioGRID) [PMID 26638075]; TJP2 (IntAct/BioGRID) [PMID 26638075]; TMEM160 (IntAct) [PMID 35709258]; TNIP1 (IntAct/BioGRID) [PMID 26638075]; TNRC6A (IntAct/BioGRID) [PMID 26638075]; TNRC6B (IntAct/BioGRID) [PMID 26638075]; TNRC6C (IntAct/BioGRID) [PMID 26638075]; TOX3 (IntAct/BioGRID) [PMID 26638075]; TP53BP2 (IntAct/BioGRID) [PMID 26638075]; TRA2A (IntAct) [PMID 35709258]; TRA2B (IntAct) [PMID 35709258]; TRAF5 (IntAct/BioGRID) [PMID 32296183]; TRAF7 (IntAct/BioGRID) [PMID 26638075]; TRAK1 (IntAct) [PMID 35709258]; TRIM55 (IntAct/BioGRID) [PMID 31391242]; TRIM63 (IntAct/BioGRID) [PMID 31391242]; TRIM9 (IntAct/BioGRID) [PMID 26638075]; TRIP6 (IntAct/BioGRID) [PMID 26638075].
ODF2 interacts with TTK (IntAct/BioGRID) [PMID 26638075]; TXN (IntAct) [PMID 35709258]; U2SURP (IntAct) [PMID 35709258]; UBA1 (IntAct) [PMID 25260751]; UBE2N (IntAct) [PMID 25260751]; UBE2V1 (IntAct) [PMID 25260751]; UPF1 (IntAct) [PMID 35709258]; VIRMA (IntAct) [PMID 35709258]; WDR33 (IntAct) [PMID 35709258]; WDR83 (IntAct/BioGRID) [PMID 26638075]; WFS1 (IntAct) [PMID 32814053]; WRAP73 (IntAct/BioGRID) [PMID 26638075]; WTAP (IntAct) [PMID 35709258]; XAB2 (IntAct) [PMID 35709258]; YBX1 (IntAct) [PMID 35709258]; YBX3 (IntAct) [PMID 35709258]; YLPM1 (IntAct) [PMID 35709258]; YTHDC1 (IntAct) [PMID 35709258]; YWHAZ (IntAct) [PMID 35709258]; ZC3H11A (IntAct) [PMID 35709258]; ZCCHC3 (IntAct) [PMID 35709258]; ZDHHC17 (IntAct/BioGRID) [PMID 24705354]; ZNF207 (IntAct) [PMID 35709258]; ZNF326 (IntAct) [PMID 35709258]; ZNF618 (IntAct) [PMID 35709258].
ODF2 interacts with ZP3 (IntAct) [PMID 23355646]; ZP4 (IntAct) [PMID 23355646].